# c-jun

Organism: Homo sapiens
Source: Harmonizome dataset Phosphosite Textmining Biological Term Annotations
Set type: biological term
Association: protein-biological term associations by occurrence of biological term in abstracts of publications describing phosphosite on protein
Measurement: association by text-mining

Genes (186):
IRS1, LMTK1, RPS6KA1, SRC, NFATC3, BCL2L11, ACE, AKT2, RXRA, NFKBIA, PRL, AMPH, ESR1, MAP2K7, H3-3A, ABL1, TAB2, CAV2, CD79A, PXN, ATM, YWHAZ, PEA15, GRB2, FOXO3,
FOXO1, KRT8, STMN1, UBXN1, STK4, TAB3, MST1R, TRAF1, ETS2, MAPK8, BRCA1, KIT, NR3C1, MAP3K5, GSTP1, FUS, STK3, RRN3, STAT3, DOK1, NR4A1, PPP2CA, JUND, CTNNB1, PDCD4,
MAPK1, MEF2C, SFN, ELF4, RET, WWOX, CHUK, FGD1, DBNL, BATF, IFNGR1, ITCH, H3-3B, IRS2, MAP2K4, MAPK10, STMN2, PAK1, DDIT3, MTOR, STAT4, CDC25B, MAP3K9, RAC1, MCL1,
CSF1R, RPS6KA3, RARA, PAK2, MAPK15, RUNX2, PTK2, H2AX, MYOD1, ATF2, JUNB, CDT1, RELA, MAP2K1, MYC, MAPK12, TWIST1, FADD, STAT5A, CHEK1, AIMP1, MAP3K7, EIF4ENIF1, DCP1A, SHC1,
MEF2A, DOCK7, MAPT, ATF1, PSEN1, SREBF1, CREB1, MAP3K11, CHEK2, SH2D3C, EPHB1, HES1, APBB2, KLC1, MAP3K6, JUN, RPS6KA5, MAPK3, DUSP8, STAT1, PTK2B, TAB1, GSK3B, CDKN1B, RPS6KB1,
SLK, MAPKAPK5, RCSD1, MAPK9, MAPK14, FLT4, YWHAB, MAP2K3, AGO2, NRL, STAT6, INSR, FYN, FOXO4, PPM1J, MAP3K2, MAP2K2, CDKN1A, NACA, SH2D3A, NCOR1, SH3BP5, SH2B3, EEF1A2, CDK1,
TAOK2, FOS, MEF2D, SP1, JDP2, DAXX, PTPN7, IKBKB, DCX, PRKD1, PRKCB, TRAF2, IER3, BMAL1, CDC25C, H3C1, BLNK, EIF2S1, TP53, NOS3, ELK1, SYT4, BCL2, EWSR1, MAPK8IP3,
PNPLA8, APP, EP300, BAD, CTBP1, AKT1, ATN1, HMGN1, RAF1, BMF, GSK3A
